Organism: Danio rerio
Source: FishEnrichr library GO Biological Process 2018
Set type: genes annotated to a Gene Ontology biological process

Genes (51):
oxsr1b, taok2b, map4k2, stk10, mink1, map2k4a, stk25a, si:ch211-171h4, si:dkey-81j8, map3k1, map3k4, map3k22, smarca4a, map4k5, paqr7b, strada, pak4, gadd45ab, gadd45aa, gadd45ga, map4k3b, map4k3a, stk26, map4k4, gadd45gb,
map3k3, map4k6, stk24b, map2k5, map2k7, stk24a, map2k4b, map2k1, prrc1, pak1, tgfa, map2k6, taok3a, taok1a, raf1a, atg13, stk3, taok2a, nek4, stradb, slka, map3k2, slkb, oxsr1a, taok1b,
si:ch211-1i11

Gene list: activation of protein kinase activity (GO:0032147)
